Gene list: phenylalanine tyrosine and tryptophan biosynthesis
Species: Homo sapiens
Database: Harmonizome dataset KEGG Pathways
Set type: pathway
Association: protein-pathway associations from curated pathways
Measurement: association by literature curation

Genes (9):
FARS2, FARSA, FARSB, GOT1, GOT2, PAH, TAT, YARS1, YARS2
